# GO0006487 protein n linked glycosylation

Organism: Homo sapiens
Source: miEAA, miRWalk GO mature

microRNAs (23):
- hsa-miR-335-5p
- hsa-miR-502-3p
- hsa-miR-130b-3p
- hsa-miR-26b-5p
- hsa-miR-192-5p
- hsa-miR-25-3p
- hsa-miR-98-5p
- hsa-miR-128-3p
- hsa-miR-361-3p
- hsa-miR-615-3p
- hsa-miR-30c-5p
- hsa-miR-181a-5p
- hsa-miR-324-3p
- hsa-miR-877-3p
- hsa-miR-423-3p
- hsa-miR-1-3p
- hsa-miR-20a-5p
- hsa-miR-769-5p
- hsa-miR-93-5p
- hsa-miR-378a-5p
- hsa-miR-124-3p
- hsa-miR-1229-3p
- hsa-let-7i-5p
